Organism: Danio rerio
Source: Gene Ontology annotations
Aspect: cellular component
Evidence codes: IBA biological aspect of ancestor; IEA electronic annotation; ISS sequence or structural similarity

Genes annotated directly (2):
- mzt2b (mitotic spindle organizing protein 2B): part of, ISS
- mzt1 (mitotic spindle organizing protein 1): part of, IEA; ISS; IBA

GO term: gamma-tubulin ring complex
A complex of gamma tubulin and associated proteins thought to be formed by multimerization of gamma-tubulin small complexes. An example of this structure is found in Schizosaccharomyces pombe.
Identifier: GO:0000931
Synonyms: gamma-TuRC
Parent terms: is a gamma-tubulin complex
